Organism: Homo sapiens
Source: Biocyc, Enrichment Map gene sets

Genes (3):
GART, PFAS, PPAT

Pathway: 5-aminoimidazole ribonucleotide biosynthesis
Identifier: PWY-6121
